# hydroencephaly

Organism: Mus musculus (genes given as human orthologs)
Source: Harmonizome dataset MPO Gene-Phenotype Associations
Set type: phenotype
Association: gene-phenotype associations from phenotyping studies of knockout mice
Measurement: association by various assays depending on phenotype

Genes (105):
ADD1, ADGRA2, AK7, AK8, APAF1, APOB, ARL6, ATXN1L, BBS1, CASP3, CASP9, CCDC40, CCDC57, CCL22, CDON, CHD7, COL10A1, COL18A1, CYCS, DLG5, DNAAF2, DNAAF4, DNAH5, DNAI1, DNM2,
DPCD, DSCAM, E2F5, FKRP, FOXC1, FOXJ1, FREM2, GDF7, GFAP, GLI2, GLI3, GTF2IRD1, HSD17B2, HYDIN, IFT172, ITGAV, ITGB8, JAM3, KIF19, KIF27, KIF3A, KIF7, L1CAM, LBR, LLGL1,
LMX1A, MARCKSL1, MBOAT7, MKS1, MNS1, MSI1, MSX1, MTF2, MYH10, NAPA, NEK1, NFIA, NFIX, NHERF1, NINJ1, NME5, NME7, NOTCH3, NR2E1, NRP2, ODAD2, OPHN1, PFDN1, PFDN5, PKD1,
POMK, PRMT3, RFX4, RND3, SCN8A, SLC39A4, SLX4, SMURF2, SOCS7, SPAG6, SPEF2, SPTAN1, SRGAP3, STK36, SUZ12, TAL2, TGIF1, TINF2, TOM1L2, TP53BP2, TP73, TPBG, TRAM2, TUBB2B, ULK4,
USP18, VAC14, VAV2, WNT1, ZIC5

Link: http://www.informatics.jax.org/searches/Phat.cgi?id=MP:0001891
